Transcription factor: ZNF256 (zinc finger protein 256)
Species: Homo sapiens
Database: ChEA3, GTEx co-expression library
Content: the 300 genes whose expression follows the factor's most closely across GTEx samples

Co-expressed genes (300):
ZNF134, ZNF773, ZNF530, ZNF416, ZNF543, ZNF383, ZNF550, UTP15, BARD1, NFX1, ZNF304, ZNF17, ZNF317, KTN1-AS1, ZNF584, ABCB7, TGS1, EXOSC7, MIPEP, PPP1R14C, ZSCAN25, PDK1, LNPEP, ZNF791, ZNF800,
LDAF1, EEF2K, ATP7A, ZNF850, RIC1, ZNF805, ZNF649, MGME1, CENPP, PCYT1A, DLST, NPAT, ZNF155, CDC23, NACA, KRR1, ZNF629, BTAF1, FASTKD2, CDKAL1, ZNF287, ZBTB24, NUP153, ZNF16, DHX38,
ZNF26, TANC1, ETV3, CDYL, IDE, WEE1, WDR43, POLR1F, SNW1, RPUSD2, GTF3C4, ZCCHC4, CASZ1, AP4E1, WRN, LONRF1, RORA, RPA1, NHLRC2, TAF4B, CERS6, PALB2, TRIT1, GNAQ, KIF3B,
NOP14, FOXJ2, CNOT2, DPH6, CDCA4, FOXN3, ALG10B, SMU1, MEF2A, TNFRSF19, OTULIN, MIDEAS, KLHL18, CTDSPL2, DEGS1, TRPM7, NGDN, MAPK1IP1L, LIN9, ATP6V0A2, DDX47, ZNF587B, NOM1, MED6, LTV1,
ZNF274, PPP1R13L, NAA25, SARAF, APRG1, ADGRF2P, TEX10, DHX15, ZNF699, POU2F3, ZXDA, RINT1, SPHK2, GTF3C3, NDUFAF5, ETF1, ZNF136, ALKBH1, WAPL, ATAD2B, FBXO28, ZNF224, RFX7, TMEM14A, ARID1B,
BTF3, SHPRH, ZNF12, TRMT44, WBP11, NOL11, ZNF749, MRE11, SCAF8, MALT1, ACVR2A, LARP4B, RRM1, AKAP8, ZNF77, YTHDF2, LAMB4, CCNT1, SUPV3L1, CDK5RAP1, NSUN2, CDK2, TDG, BZW2, TLCD3A,
SNORA63B, ABRAXAS2, LGALSL, HMGXB4, WDR70, ARL5A, SEC24B, KRT1, NCOA3, RPLP1, LRIG2, MAPKAPK5, PA2G4, ACAD9, TTC32, DDX46, KLF4, ZNF324B, NOC3L, UBR5, ZNF343, PPTC7, BMS1, DSC1, TRMT61B,
IPPK, ZNF284, GATA3, NUP133, TTC27, ABCA12, SNRPA1, DDB2, THUMPD2, SERBP1, TET3, WFDC5, SLC16A1-AS1, DAAM1, IRX3, PRPF40A, KLRF2, METTL8, MFN1, DMKN, ALG11, GNL2, MRPS27, SMG1, RNMT,
CLEC2A, CSNK1A1, AFG2B, POLR2B, ATXN3, GAPVD1, TENT2, TMEM45A, ATAT1, BICD2, TMEM9, EIF1AD, TRAPPC2B, SF3B3, KRT10, SCAF11, INO80D, SCAF4, GEMIN5, GJB4, NEMP1, ZBTB43, ZNF84, RBM28, NUP54,
C1orf74, ALKBH2, SHQ1, VPS13D, ZIK1, PARG, SERPINB7, ABAT, RNASEH1, ZNF880, PTPRN2, G3BP1, TAF1, ZW10, RNF227, TTF1, PRXL2B, ZNF845, MRPS30, PCF11, GOLM2, LRP4-AS1, ASH1L-AS1, NSMCE2, ZNF548,
XRN1, NKIRAS2, COL17A1, MASTL, ABT1, ARMH3, NIPAL4, TRIM35, TP53, PROKR1, PLEKHF2, RMP64, ALOXE3, EGLN3, NOAZFP, ZNF45, ANAPC1, MAPK10, HS3ST6, BPIFC, NAT10, NUP107, KPNA6, DYNC1LI1, RTCB,
ZNF264, KRTDAP, ATG14, HLA-DQB2, TGM5, GTF2F2, IQCE, PLA2G4F, QRICH1, KRT77, LINC00640, SEC14L1P1, NKPD1, LINC01805, EPB41L1, EXOSC2, GLUD1P3, MED4, AADACL2, RBM27, DSP, DENND4C, ZNF234, ZNF770, ZC3HAV1L
